MKRN4P (Homo sapiens): relations recorded in curated interaction databases

MKRN4P interacts with APOBEC3D (IntAct/BioGRID) [PMID 28514442, 33961781]; CUL7 (BioGRID) [PMID 31343991]; H2AC11 (BioGRID) [PMID 33961781]; H2AC13 (BioGRID) [PMID 33961781]; H2AC15 (BioGRID) [PMID 33961781]; H2AC16 (BioGRID) [PMID 33961781]; H2AC17 (BioGRID) [PMID 33961781]; RPL23A (BioGRID) [PMID 33961781]; RPL26 (BioGRID) [PMID 33961781]; SHARPIN (IntAct/BioGRID) [PMID 30561431].